# Agranular insular area, ventral part, layer 1

Organism: Mus musculus
Source: Enrichr library Allen Brain Atlas
Set type: genes expressed above or below the brain average in a brain structure
Resource: http://www.brain-map.org/

Up-regulated or higher (301):
Abcb11, Abtb1, Aco1, Adam20, Adgrl2, Adh5, Adora2b, Aga, Ager, Aggf1, Agtr1a, Alg6, Alkbh8, Ambn, Anapc13, Angptl7, Ankrd2, Ankrd61, Anks3, Ap2m1, Apom, Arl5a, Arl5c, Astl, Asxl3,
Atad2b, Rad54l, B4galt6, Bag4, Bfsp1, Bmal2, Bmp4, Brpf3, C10ORF62, C10ORF90, C11ORF97, C19ORF60, C19ORF67, C2ORF73, C3ORF67, C4ORF26, C4ORF33, Casp3, Catsper3, Cavin2, Ccdc83, Ccl5, Cd180, Cd72, Cdc25a,
Cdyl2, Cep55, Cldn9, Clec1a, Clec5a, Clps, Cngb3, Cnnm3, Cnot1, Cnr2, Col9a2, Commd10, COMMD3-BMI1, Cox17, Cox19, Cox6b2, Crybb1, Cutc, Cyb5b, Cyp1a2, Dab2ip, Dct, Dedd, Disc1, Dkk2,
Dmwd, Dnaja1, Dnajc17, Dnajc21, Drc4, Dut, Dynlt4, Dyrk1a, E2f4, Ebna1bp2, Echdc2, Eed, Efhd2, Efl1, Egfl8, Egr4, Eif2b4, Enpp6, Ensa, Ep300, Erap1, Ercc4, Erp27, Ess2, F7,
Fam234a, Fancg, Fancl, Fat1, Fbf1, Fbxo42, Fgd2, Fgl1, Fras1, Gadd45b, Gadl1, Galk2, Galnt5, Garin5a, Gask1a, Gbp5, Gcc1, Gcc2, Gimap8, Glis1, Gmeb1, Gmip, Got1l1, Gpr19, Gpr84,
Gpr85, Grpr, Hcrt, Hint2, Hmbs, Hnrnpf, Hoxc11, Hspa1l, Hycc1, Igsf1, Ikbkb, Il18r1, Il27, Ilkap, Itga2b, Jazf1, Jmjd4, Elk1, Kcnmb3, Kctd10, Kctd11, Kng1, Krt20, Leng9, Lhfpl1,
Lins1, LOC102723545, Lrrc41, Lrrn4cl, Lrwd1, Lsm14b, Lyzl1, Macrod2, Map3k10, Mbd2, Mdc1, Mep1a, Mindy4, Mnd1, Mnx1, Mob1a, Mgat2, MORC2, Mrm3, Mrpl58, Mrps21, Msh4, Msln, Muc5b, Myct1,
Myo10, Naa16, Nav1, Ndst2, Nectin3, Nfatc4, Nfyb, Ntrk3, Nudt1, Nudt14, Nup35, Ocrl, Omg, Or11h6, OR2T8, Otud6a, Paics, Pakap, Paox, Pag1, Pcdhb4, Pcif1, Pcsk9, Pde4b, Pdgfa,
Pdgfd, Pex5, Pfkl, PIH1D3, Pik3r5, Pitx3, Pkdrej, Polr2k, Polr3d, Ppm1g, Ppm1k, Ppm1m, Prkci, Prr15l, Psen2, Pstk, Ptrh2, Pxmp2, Pyy, Rab9, Rag1, Ralb, Rars2, Rbm15b, Rfx6,
Rnf138, Rpusd1, Rufy4, Rybp, S100a4, S100a9, Saa1, Sack1h, Samd4b, Sbno1, Sec16a, Sh3gl3, Shmt1, Six1, SLC22A24, Slc25a44, Slc26a2, Slc35f5, Slc68a1, Slitrk5, Smndc1, Smoc2, Sncaip, Snrnp35, Snx18,
Spaca1, Spaca3, Srp68, Srpk3, St6galnac4, Stn1, Stub1, Susd3, Synpo2l, Tapbp, Tarm1, Tbrg1, Tcea3, Tctn2, Tex10, Thap2, Timm8b, Tlx2, Tmcc2, Tmem120b, Tmod4, Trarg1, Trmt61a, Tslp, Twist2,
Tyrobp, Tyw2, Ucp3, UGT2B10, Usp10, Utp4, Vkorc1l1, Vps4a, Vps52, Wasf3, Wdr33, Wrap53, Wwc1, Xirp2, Yju2, Zbtb2, Zbtb24, Zfp410, Zfp637, Zfp697, Zfp846, Zfp879, Zmynd15, ZNF446, ZNF623,
Zw10

Down-regulated or lower (300):
Mad2l1 Tmem225 Kdm4c Hes7 Or13j1 Smarcd2 Hvcn1 Hmga1 Tomm40l Nme8 Hemgn Mlst8 Crppa Ahcyl2 Pkd2l1 Zic3 Or1m1 Atp5pf Atad5 Arhgef10 Crebzf Vegfa Mapk15 Ano2 C2ORF82
Iqsec1 Auh Six6 Cbln4 Ifitm5 Zcrb1 Dlk1 Lvrn Yod1 Tmx1 Cldnd2 Ncoa4 Banf1 Gpc5 Cma1 Ibsp Akap12 Hddc2 Sun3 Ttc38 Slc39a2 C1ORF50 Cdc37l1 Cyp51 Arl2bp
Zfp182 Sema5b Itga2 Ptger3 Smc4 S100a16 Or51s1 Hadhb Tbc1d16 Calhm4 Il31ra Lrrc20 Nxnl2 Ahcy Glud1 Il17rb Hyal1 Tmem87b Plekhh1 Atp7b Nacc1 Pla2r1 Rab17 Kcnj16 Acss2
Zxdc Tmod2 Pdlim2 Tspan2 Slc38a4 Mapre3 Mkrn2 Il36b Fbxl13 Fbxo36 Tsc22d3 Abat Oip5 Arrdc1 Sult6b1 Trmu Muc6 Lgals2 Atp13a4 Gramd2b Gatm Aatk Slc5a12 Clic4 Rgs13
Mc3r Rarres2 Pla2g12a Kirrel2 Kif18b Amtn Msto1 Smarcd3 Col13a1 Ogdhl Usp54 Prr18 Map3k1 Panx2 Pbld1 Taf9b C19ORF38 Slc44a1 Dna2 Wnt2b Prr5l Fan1 Fchsd2 Foxd4 Cfd
Sema4d Six3 Dek UTP14C Gsn Rrh Btbd1 Pappa2 KIAA1217 Mbp Mill2 Gstp1 Ms4a7 Cryab Glra4 Fnta Ckap2l Itgb1 Gpat2 Prss41 Aspa Mep1b Rnf133 B3galt5 Dnajc18
Tmem184b Itga3 Nmral1 Ankmy1 Abca2 Chpt1 Eras Prpsap2 Phf20 Mmp13 Grk2 Prpf4 Tmprss11f Popdc1 Mag Ints4 Adad2 Tpcn2 Mul1 Ampd3 Vwce Stil Bsg Col4a4 Pmp22
Camp Cubn Itgax Pax7 Opalin Dydc1 Cacna2d4 Bcs1l Atp2c1 Prkra Tespa1 Sox13 Rpl19 Gnb3 Pias2 Cenpn Ttyh2 Chat Id3 Parva Trim56 Srebf1 Fgfr2 Mfsd6l Ankrd29
Or6s1 Lilrb4a Nbas Cdkn3 Ufsp2 Ddx28 Tektl1 Urod Enpp4 Xkr9 Dpt Cmtm8 Ndufc1 Parp16 Dpy19l4 Rassf4 Zfp426 Gulp1 Stk33 Pi4k2b Apcs Ube2u Aldh9a1 Txnrd1 Hacd4
Sycp3 Cmtm5 Nadsyn1 Cyb5rl Pm20d2 Map3k8 ZNF566 Pcdhb2 Fabp12 Unc5b Kif6 Tdrd1 Mcam Acadl Anxa4 Sord OR3A3 Adipor2 Nubpl Dpep2 Rpl4 Mobp Tob2 Scn7a Taok2
Clic6 Slc26a5 Pign Kcnh8 Slc29a2 Tmem126b Nars2 Htr2b Wdr31 Trim68 Ftcd C3ORF20 Pgghg Eef1akmt2 Stard9 Ptgds Actl9 Sclt1 Ptgfr Ahnak Or52b4 Gpsm3 Serpind1 Ankrd55 Lrrc1
LOC100132146 Pank2 Fscn3 Ppp1r3b Mfsd2a Csrp1 Rps11 Golph3l Ift70b Mro Jam3 Trmt2b Rab20 Gria4 Ca2 Ccl25 Nt5c3 Mmp7 Mog Fads6 Usp40 Shd Ric8b Nsun4 Gjb6
